SPT23 (Spt23p)
Saccharomyces cerevisiae, TFLink, small-scale evidence

Targets (3):
- FLO1 (flocculin FLO1): chromatin immunoprecipitation array,reverse transcription pcr [Yeastract]; PMID 24170807, 28323063, 16543154
- OLE1 (stearoyl-CoA 9-desaturase): chromatin immunoprecipitation array,northern blot,quantitative reverse transcription pcr,reverse transcription pcr,tag visualisation by enzyme assay [Yeastract]; PMID 27793829, 9927444, 16543154, 16920014, 11557770, 24170807 and 1 more
- IME1 (transcription factor IME1): tag visualisation by enzyme assay [Yeastract]; PMID 20739709, 24170807
